Disease: peptic ulcer disease
Species: Saccharomyces cerevisiae S288C
Database: Alliance of Genome Resources disease annotations
Description: Ulcer that occurs in the regions of the GASTROINTESTINAL TRACT which come into contact with GASTRIC JUICE containing PEPSIN and GASTRIC ACID. It occurs when there are defects in the MUCOSA barrier. The common forms of peptic ulcers are associated with HELICOBACTER PYLORI and the consumption of nonsteroidal anti-inflammatory drugs (NSAIDS).
Identifier: DOID:750
Synonyms: acute peptic ulcer with hemorrhage; acute peptic ulcer with hemorrhage and perforation; acute peptic ulcer without hemorrhage and without perforation; gastroduodenal ulcer; gastroduodenal ulcers; marginal ulcer
Parent terms: is a duodenum disease; is a stomach disease; is a Ulcer
Child terms with annotated genes: gastric ulcer (6); peptic esophagitis (1); duodenal ulcer (4)
Evidence codes: IEA electronic annotation

Associated genes (2):
- GLR1 (glutathione-disulfide reductase GLR1): marker via orthology, IEA based on Gsr (Rno)
- HMX1 (Hmx1p): implicated via orthology, IEA based on Hmox1 (Rno)

Further genes annotated to more specific terms (11):
AAH1 CTA1 CTT1 FUS3 KSS1 PRE3 SMF1 SMF2 SMF3 TRE1 YVC1
